Curated Gene Ontology annotations of one organism
Evidence codes: EXP inferred from experiment

extracellular region (cellular component, GO:0005576)
- A0ZT93 (Type-2 ice-structuring protein): located in, EXP PMID:16754975

Organism: Brachyopsis segaliensis
